KRT23 (Homo sapiens): relations recorded in MSigDB transcription factor motif sets

KRT23 has its expression controlled by CEBPA; CEBPB; ETS2; FOXO4; GATA6; HLF; LEF1; LHX3; NR3C1; PAX2; POU3F2; PRRX2; RELA; SPI1; TCF4; VSX1.